Organism: Mus musculus (genes given as human orthologs)
Source: Harmonizome dataset MPO Gene-Phenotype Associations
Set type: phenotype
Association: gene-phenotype associations from phenotyping studies of knockout mice
Measurement: association by various assays depending on phenotype

Genes (22):
- RAD50 (RAD50 double strand break repair protein)
- FPR2 (formyl peptide receptor 2)
- IL4R (interleukin 4 receptor)
- IL17RB (interleukin 17 receptor B)
- CCRL2 (C-C motif chemokine receptor like 2)
- ICOS (inducible T cell costimulator)
- PRKCQ (protein kinase C theta)
- IL5 (interleukin 5)
- CCR4 (C-C motif chemokine receptor 4)
- NFATC2IP (nuclear factor of activated T cells 2 interacting protein)
- HRH1 (histamine receptor H1)
- STAT6 (signal transducer and activator of transcription 6)
- RNF128 (ring finger protein 128)
- CCL13 (C-C motif chemokine ligand 13)
- IL13 (interleukin 13)
- IL4 (interleukin 4)
- BHLHE41 (basic helix-loop-helix family member e41)
- RSAD2 (radical S-adenosyl methionine domain containing 2)
- IL33R (interleukin 33 receptor)
- TNFSF11 (TNF superfamily member 11)
- IL25 (interleukin 25)
- CCR6 (C-C motif chemokine receptor 6)

Set: decreased interleukin-5 secretion
reduction in the production or release of a cytokine that promotes differentiation and activation of eosinophils; it also triggers activated B-cells to differentiate into immunoglobulin-secreting cells (Mammalian Phenotype Ontology, MP_0008703)
Link: http://www.informatics.jax.org/searches/Phat.cgi?id=MP:0008703
